regulation of centriole-centriole cohesion
Canis lupus familiaris, Gene Ontology annotations

Any process that modulates the extent to which the two centrioles within a centrosome remain tightly paired; may be mediated by the assembly and disassembly of a proteinaceous linker.

Identifier: GO:0030997
Parent terms: is a regulation of cell cycle process; part of centrosome cycle
Regulates: regulates centriole-centriole cohesion
Child terms with annotated genes: negative regulation of centriole-centriole cohesion (1)
Aspect: biological process
Evidence codes: IEA electronic annotation; ISS sequence or structural similarity

Genes annotated directly (2):
- CEP250 (centrosomal protein 250): involved in, IEA
- CTNNB1 (catenin beta 1): involved in, IEA; ISS

Further genes annotated to more specific terms (1):
- NEK2 (NIMA related kinase 2)
